Organism: Homo sapiens
Source: miEAA, NPInter mature

microRNAs (29):
- hsa-miR-122-3p
- hsa-miR-499a-3p
- hsa-miR-1268a
- hsa-miR-888-3p
- hsa-miR-92a-2-5p
- hsa-miR-424-3p
- hsa-miR-148b-3p
- hsa-miR-505-3p
- hsa-miR-1228-3p
- hsa-miR-525-3p
- hsa-miR-200c-3p
- hsa-miR-208b-3p
- hsa-miR-4290
- hsa-miR-520a-3p
- hsa-miR-631
- hsa-miR-429
- hsa-miR-627-5p
- hsa-miR-519b-3p
- hsa-miR-574-3p
- hsa-miR-1271-5p
- hsa-miR-96-3p
- hsa-miR-491-3p
- hsa-miR-519a-3p
- hsa-miR-924
- hsa-miR-573
- hsa-miR-208a-3p
- hsa-miR-200b-3p
- hsa-miR-644a
- hsa-miR-3165

microRNA set: TBC1D22B
